# developmental maturation

Organism: Homo sapiens
Source: miEAA, miRPathDB GO Biological process mature

microRNAs (16):
hsa-miR-193a-3p hsa-miR-145-5p hsa-miR-3927-5p hsa-miR-222-3p hsa-miR-148a-3p hsa-miR-9-5p hsa-miR-205-5p hsa-miR-152-3p hsa-miR-29a-3p hsa-miR-378a-3p hsa-miR-133a-3p hsa-miR-29b-3p hsa-miR-2277-5p hsa-miR-126-3p hsa-miR-138-5p hsa-miR-199a-3p
